# abnormal head mesenchyme morphology

Organism: Mus musculus (genes given as human orthologs)
Source: Harmonizome dataset MPO Gene-Phenotype Associations
Set type: phenotype
Association: gene-phenotype associations from phenotyping studies of knockout mice
Measurement: association by various assays depending on phenotype

any structural anomaly of the primordial embryonic connective tissue of the developing head, consisting of mesenchymal cells supported in interlaminar jelly, that derive mostly from the mesoderm and contribute to head connective tissue, bone and musculature in conjunction with cranial neural crest cells (Mammalian Phenotype Ontology, MP_0011260)

Genes (27):
HIRA, FGFR1, ALX3, VCL, HIF1A, FUZ, KAT2A, PMM2, BMP4, MAPK7, HAS2, ATP2C1, SOX10, ALDH1A3, MIXL1, HECTD1, GLMN, PRDM1, STK11, FN1, RSPO2, PTK2, OVOL2, SKI, DYNC2LI1,
MED12, TTN

Link: http://www.informatics.jax.org/searches/Phat.cgi?id=MP:0011260
